# SAM50

Organism: Saccharomyces cerevisiae
Source: YeastEnrichr library PPI Hubs BioGRID 2018
Set type: interaction partners of the named gene

Genes (384):
IDP1, RPL36B, RPS31, NIF3, RPS23A, NSP1, PRB1, BFR1, YEF3, SEC31, NOP56, IMD3, HSP60, NHP2, PFK2, KAR2, RPL9A, SES1, TDH1, SPG4, END3, WTM1, RPL28, MIC19, SMT3,
RPL5, SUI3, PCK1, SAM35, THO1, TDH3, TIF34, QCR2, ATP5, RPL25, TIF35, SUP35, RPL10, ACO1, BMH1, ICL1, RPP0, NOP2, DPS1, NUP116, IDH1, TIF3, HMO1, LAT1, RPL16B,
PGK1, CPR3, RPS8A, MDM10, MIC60, CCT4, CAT2, RPL2A, TMA17, DEF1, RTN2, QCR7, ADO1, ASC1, RPS16B, PRX1, HSC82, CCR4, EGD2, MIC27, HSP10, PDB1, SAM37, TDH2, RPL38,
LPD1, TOM20, GCD11, GUS1, RLI1, ATP3, KGD2, MGM101, OYE2, FAS2, TCB3, HTZ1, HXT7, CDC33, FPR1, RPP1A, TIF2, MIR1, TSA1, MLC1, MLS1, ARB1, MMF1, RPS27B, PUF3,
HOM2, PAB1, RPL20A, PSA1, HTA2, COX12, RPS0A, SIS1, EGO4, RPL6B, SAM2, YHR020W, IPP1, LEU4, ILV3, SNU13, PDC1, GLC3, ZUO1, TRR1, PGI1, PAN1, DBP2, RPS29B, POR1,
COX6, GSP2, TPM1, COF1, GCV3, ENO2, CDC60, PMA1, FPR3, RPS25B, AHP1, CRP1, CYT1, RPG1, RPS10B, NDE1, YDJ1, RPL11B, RPS4B, CPR1, RPF2, YNL208W, FMP16, HSP42, CBF5,
SFC1, RPL4A, OM45, RPL42B, RPL12B, CMD1, TPI1, SHM2, RPS11B, MDH1, ALD6, PUB1, SHM1, GPH1, CRN1, RPS20, GPM1, RPS1A, RPL4B, NDI1, YOP1, RPL26B, EFT2, CHC1, SCW4,
RPS13, PHB2, RPB2, HTS1, GAS1, RPL3, RPL8B, CLU1, SBA1, CIT1, PDA1, COX2, RPL6A, STM1, SSB2, HXT5, RRS1, HYP2, ERG10, RPL33A, CYC1, RPS18A, RPS30A, ADH1, RNQ1,
RPL18B, MET6, RPL8A, HSP26, SNZ1, GLK1, TOM70, RPL1B, HHT1, NHP6A, SOD2, LSM6, SSE1, VMA1, DHH1, EFB1, SSA2, SOD1, HBT1, PUP2, CDC19, GRS1, PDI1, ATP7, RPS28B,
RPL27B, OLA1, COR1, PSP1, ATP2, TMA7, PDX1, RPS7A, GCV1, NOP58, URA2, HHF1, TOM22, SBP1, RPO26, MRT4, YPT1, YGP1, VPS1, UGP1, RPS7B, VMA2, FKS1, ALD4, MBF1,
ENO1, ABF2, HXK1, TIF6, DDR48, RPS17B, RPP2B, IDH2, ACT1, RTN1, COX5A, RPS1B, SAM1, SCP160, TEF2, TMA19, SND3, CAM1, CYS4, TOM40, RPL14B, MDH3, RRP5, SCD6, MRH1,
MIS1, MCA1, RPL24A, NOP1, FAS1, ADH2, YNK1, YHR214C-B, TEF4, MIC26, CCT7, GND1, ARC1, HSP12, SSC1, RPS26B, RPS12, SAH1, YNL134C, RIM1, RPS14B, HXK2, RPO21, ACB1, TYS1,
RPL19B, DED1, RPS6B, RPS22B, DED81, RPP2A, RPS5, VMA4, MCR1, EDE1, HXT6, RPL13B, RPL26A, ABP1, TKL1, NUP2, GPP1, RPL17A, PIL1, PRT1, CCT8, RPL35B, SUP45, PEP4, RPS19B,
PET9, YRA1, ACS1, RPL43B, RPL24B, BMH2, MIC10, ACH1, ZEO1, ATP1, RPL39, RPL17B, RPL30, TUP1, GSR1, RPL32, RPL23A, EIS1, GRE1, BBC1, CLC1, TMA22, SUI2, TOM7, PHB1,
ATP14, ECM33, NSR1, RPS2, PFK1, RPS3, KGD1, NUP100, ACC1, CDC48, RPL16A, LSP1, HSP104, ILV5, SSA1, FBA1, EGD1, NOP10, RPL22A, RPS24A, HTB2, SSZ1, INH1, NIP1, ADE3,
NPL3, RPS15, GLC7, ARF2, COX4, XRN1, RIP1, TRX2, BGL2
